# tube morphogenesis (GO:0035239)

Organism: Drosophila melanogaster
Source: FlyEnrichr library GO Biological Process GeneRIF Predicted zscore
Set type: genes predicted for the term from their co-expression with genes already linked to it

Genes (95):
- ed (echinoid)
- sas (stranded at second)
- 18w (18 wheeler)
- drpr (draper)
- AdamTS-A (ADAM metallopeptidase with thrombospondin type 1 motif A)
- modSP (modular serine protease)
- noc (no ocelli)
- Cad96Ca (Cadherin 96Ca)
- PKD (Protein Kinase D)
- rols (rolling pebbles)
- beta-Spec (beta Spectrin)
- mew (multiple edematous wings)
- tud (tudor)
- so (sine oculis)
- uif (uninflatable)
- ec (echinus)
- dpp (decapentaplegic)
- zip (zipper)
- wg (wingless)
- Dredd (Death related ced-3/Nedd2-like caspase)
- Diap1 (Death-associated inhibitor of apoptosis 1)
- ft (fat)
- Sema2b (Semaphorin 2b)
- fz2 (frizzled 2)
- eyg (eyegone)
- Inx2 (Innexin 2)
- spz3 (spatzle 3)
- PGRP-LC (Peptidoglycan recognition protein LC)
- B-H1 (BarH1)
- Dad (Daughters against dpp)
- Nep2 (Neprilysin 2)
- eya (eyes absent)
- dally (division abnormally delayed)
- Dlish (Dachs ligand with SH3s)
- ds (dachsous)
- ihog (interference hedgehog)
- ci (cubitus interruptus)
- ss (spineless)
- sano (serrano)
- Act5C (Actin 5C)
- qsm (quasimodo)
- vari (varicose)
- Inx3 (Innexin 3)
- tnc (tenectin)
- Ser (Serrate)
- fj (four-jointed)
- sdk (sidekick)
- GEFmeso (Guanine nucleotide exchange factor in mesoderm)
- grh (grainy head)
- Ncc69 (sodium chloride cotransporter 69)
- Dys (Dystrophin)
- Cad99C (Cadherin 99C)
- Gli (Gliotactin)
- tkv (thickveins)
- kkv (krotzkopf verkehrt)
- Ance (Angiotensin converting enzyme)
- mth (methuselah)
- GNBP3 (Gram-negative bacteria binding protein 3)
- lbl (ladybird late)
- crb (crumbs)
- Egfr (Epidermal growth factor receptor)
- gukh (GUK-holder)
- ATP8B (ATPase 8B)
- PlexB (Plexin B)
- Nrg (Neuroglian)
- fng (fringe)
- klar (klarsicht)
- Fas3 (Fasciclin 3)
- pyd (polychaetoid)
- fw (furrowed)
- Dll (Distal-less)
- knk (knickkopf)
- Esyt2 (Extended synaptotagmin-like protein 2)
- hbs (hibris)
- pk (prickle)
- Toll-7 (Toll-7)
- Gfat1 (Glutamine:fructose-6-phosphate aminotransferase 1)
- stan (starry night)
- Tollo (tollo)
- LanB1 (LanB1)
- wnd (wallenda)
- Tig (Tiggrin)
- tsl (torso-like)
- esn (espinas)
- wit (wishful thinking)
- crc (cryptocephal)
- Nrx-IV (Neurexin IV)
- mib1 (mind bomb 1)
- shf (shifted)
- ogre (optic ganglion reduced)
- sinu (sinuous)
- shg (shotgun)
- bowl (brother of odd with entrails limited)
- Cirl (Calcium-independent receptor for alpha-latrotoxin)
- Lrt (Leucine-rich tendon-specific protein)
